# thiopental

Organism: Rattus norvegicus
Source: DrugCentral

Targets (17):
- Gabra1 (gamma-aminobutyric acid type A receptor subunit alpha 1): pIC50 4.53; ion channel
- Gabra2 (gamma-aminobutyric acid type A receptor subunit alpha 2): pIC50 4.53; ion channel
- Gabra3 (gamma-aminobutyric acid type A receptor subunit alpha 3): pIC50 4.53; ion channel
- Gabra4 (gamma-aminobutyric acid type A receptor subunit alpha 4): pIC50 4.53; ion channel
- Gabra5 (gamma-aminobutyric acid type A receptor subunit alpha 5): pIC50 4.53; ion channel
- Gabra6 (gamma-aminobutyric acid type A receptor subunit alpha6): pIC50 4.53; ion channel
- Gabrb1 (gamma-aminobutyric acid type A receptor subunit beta1): pIC50 4.53; ion channel
- Gabrb2 (gamma-aminobutyric acid type A receptor subunit beta 2): pIC50 4.53; ion channel
- Gabrb3 (gamma-aminobutyric acid type A receptor subunit beta 3): pIC50 4.53; ion channel
- Gabrd (gamma-aminobutyric acid type A receptor subunit delta): pIC50 4.53; ion channel
- Gabre (gamma-aminobutyric acid type A receptor subunit epsilon): pIC50 4.53; ion channel
- Gabrg1 (gamma-aminobutyric acid type A receptor subunit gamma 1): pIC50 4.53; ion channel
- Gabrg2 (gamma-aminobutyric acid type A receptor subunit gamma 2): pIC50 4.53; ion channel
- Gabrg3 (gamma-aminobutyric acid type A receptor subunit gamma 3): pIC50 4.53; ion channel
- Gabrp (gamma-aminobutyric acid type A receptor subunit pi): pIC50 4.53; ion channel
- Gabrq (gamma-aminobutyric acid type A receptor subunit theta): pIC50 4.53; ion channel
- Kcnc4 (potassium voltage-gated channel subfamily C member 4): gating inhibitor; pIC50 4; ion channel
